Organism: Candidozyma auris
Source: Gene Ontology annotations
Aspect: molecular function
Evidence codes: IEA electronic annotation

Genes annotated directly (1):
- B9J08_004941: enables, IEA

GO term: oxidoreductase activity, acting on NAD(P)H as acceptor
Catalysis of an oxidation-reduction (redox) reaction in which NADH or NADPH acts as a hydrogen or electron donor and reduces NAD+ or NADP.
Identifier: GO:0016652
Parent terms: is a oxidoreductase activity, acting on NAD(P)H
